Organism: Homo sapiens
Source: Harmonizome dataset Allen Brain Atlas Adult Human Brain Tissue Gene Expression Profiles
Set type: tissue
Association: gene-tissue associations by differential expression of gene across tissues
Measurement: gene expression by microarray

High expression (1642):
LOC284825, PLCG1, KIF25, RBBP6, KLF11, NANOGP1, LOC728175, NPIPB15, PILRA, TNRC6B, PRSS55, TBC1D3F, SS18L1, LOC284837, ANKRD23, C10orf62, KRTAP12-2, BSDC1, ZBED4, SPINT1, CREBZF, SMC5, RPS6KB1, DVL2, PCDHGB3,
APRG1, PAGR1, TAF7, ZNF528, BRD1, ZNF251, FNBP4, CATSPER2, CHIC2, YY2, PCDHGB8P, BTBD7, LOC90834, COL13A1, GGA2, ZNF433, ANKRD36B, USP47, ZNF836, ZNF589, MED26, ADAMTS16, PTPN18, ZNF222, FBXL6,
MORC2, CRAMP1, TAF4, ALDH1L2, HELQ, NBPF15, TCF15, AVIL, KRABD1, TBCCD1, STK10, PHTF1, LYST, ABCA5, TLE2, PAXIP1-DT, ZNF347, EPM2AIP1, CHRNE, PLGLB2, RCOR1, MBTPS1, SLC26A5, AP1G2, LOC100132705,
KANSL1, KHDC3L, MARCKS, PRPF38B, LOC730268, HPS4, LOC150776, FLJ37201, ATG4B, RIC3, MRNIP, ZIC2, PLEKHA8, DIDO1, CPT1B, MIRLET7BHG, SYNE2, UQCC4, CUZD1, WRAP73, TOP2B, LOC100506282, RBM14, PRSS33, ZNF34,
LOC81691, GPHRB, PRDM1, COIL, PRIMPOL, LSM14B, GPLD1, ZBED5, RANBP10, POU2F1, TIA1, KAZN, MCF2L, LOC256374, QRICH1, OR13J1, WHAMMP3, BEND3P3, GEMIN4, TMEM120B, CCDC183, ABLIM1, PCGF3, CAMSAP1, PDIA2,
REV1, ACKR1, BICRAL, C2orf42, ZFP82, ZDHHC7, GINS1, RINT1, ARFGEF3, AMY2A, GNPNAT1, CATSPERG, LIPJ, ZNF304, CASP8AP2, RFLNB, RIC1, TPT1-AS1, ZC3H6, DBIL5P, ZNF596, NUP88, HNRNPM, DDX39B, RRM2,
TRAPPC2, SSH1, SIRT1, CDC23, TRMT2A, EPB41L5, SVEP1, PHF2, LOC285074, TCF19, LOC643441, WAC, EDRF1, CERKL, PDXDC2P, CCDC144A, PRKCZ, ZNF407, DOP1A, POLA2, MAML1, LCOR, BPTF, GNPDA2, LOC441728,
ZHX3, EMC3-AS1, LUC7L2, NKTR, MROH8, HAUS3, RHOXF1, IER3IP1, NAALADL1, XAGE3, ZP1, SETD2, SEMA3G, LOC646670, TARBP1, CAPN15, ZNF292, CYP2R1, CNOT6, TUT4, KDM4C, ATAD5, MPP4, NSD1, PDPR,
SMG1, STARD9, AGAP9, CAND1, ZNF669, DDX11, PCDHA8, CTDSP2, RPL32P3, RAB3IP, BAGE, CSNK1A1, ZBTB41, USP44, THAP12, TNF, RGPD1, RBM15, RNFT1, LRRC47, ANKS6, P2RX4, APBA3, MGC70870, TOP6BL,
THSD1, SDF4, CDK12, YEATS2, ANKRD12, ZNF343, LOC645937, MTCL1, SETDB1, PCDHGB6, SFXN3, LOC100288893, SMG1P1, ZNF211, JMJD7-PLA2G4B, C3orf62, CD164L2, HFM1, MORC3, ZNF236, NOVA1, MTRF1, IL11, DENND4A, MAP3K6,
TSNARE1, ACSS2, DEPP1, ANK3, CROCCP2, DKFZP586I1420, CRYGS, DESI2, ZNF547, JMJD7, ZC3H4, CCT4, MTHFD1L, PPIG, PLA2G2C, LOC157562, ZNF681, C20orf203, NBPF11, AKAP9, CRTAM, ARID2, MED17, ATAD2B, TPR,
ZNF273, CBR3, ARNT, PXN, TMPO, ABO, SPMIP10, PRKAB2, PDE3B, UHRF2, SMCHD1, SPEN, ZSWIM5, ZNF566, MKRN2, LSMEM1, CFP, ZNF30, NHEJ1, KDM6B, ERP44, ZNF709, PCDHAC1, PUM2, PAN3,
PSG3, FRS3, CBLL1, PDCD7, XRN1, TULP3, ELMO3, ELF2, MBTD1, BDP1, PIDD1, MPHOSPH9, NANOG, NRG4, RBFA, SMNDC1, TSPAN9, ZNF792, IRF6, TBC1D2B, NFYC-AS1, DENND6A, RBM26, ARL17A, URB2,
RUFY2, RSBN1L, MEPCE, TENT4A, PRH1, SCAND2P, AFTPH, FIGNL2, PNISR, ZNF418, OR4A47, BACH2, ZFP2, GPATCH8, ZNF28, PCDHGB7, LCLAT1, SVBP, ZNF233, GRIK2, ZNF250, SRSF1, TTC21B, ARVCF, PILRB,
ZNF287, GABPB1-AS1, NMRK1, FUT2, TARDBP, LOC100130357, NXPH3, TBC1D23, MFSD6L, PDE4DIP, FANCM, METTL25, LRRC37BP1, ZNF782, H3Y1, MYO15A, PPP4R3A, RNF2, PBOV1, PABPN1L, ANKRA2, SLX4, STK31, ANKRD28, PLAGL2,
ICE2, DNMBP, CCDC88B, ZNF137P, CTBP2, MRAP2, DONSON, MAGEE2, REL, BCAT2, SUSD6, OR5B17, ZNF761, LOC728485, SPATA9, CTC1, CCDC82, EIF3A, WDR33, AMY1B, ZFYVE26, LYSMD3, NAPRT, RALGAPA2, RBM12,
ZNF439, RC3H1, LOC100132240, B4GALT4, CCDC93, MKNK1, ATOSA, CIRBP, MTERF4, CHD2, NT5C3A, GRIN3B, ZNF419, DFFB, NAA16, PCF11, DNMT3B, MON2, ZNF501, H2BW2, USP32P2, SPRY2, TCAM1P, ZXDC, DOT1L,
TDRD6, ZNF699, LOC220729, POLB, RPIA, OXSR1, GSE1, LRCH3, CHSY1, HNRNPH1, SPECC1L, RAB33B, ACVR2B, ANKRD49, LAT, POLH, ZNF493, SUN1, TIGD6, LMNB1, GOLGA6C, ZNF160, SFPQ, KLHL28, TTC33,
PURG, SHPRH, OGA, CCNL1, DAZAP1, GALNT12, ZNF781, TRAPPC11, SRSF10, BTN2A1, ERCC4, SCAF8, XIRP1, LUC7L3, BEST3, RESF1, MTF2, NAB1, AP4B1, EML5, BARX2, SUPT7L, TTBK1, MIEF1, CHD1L,
NUP58, NKX2-1, CRTC2, ZKSCAN8P1, FAM13A, HEATR3, TTC17, ARHGEF10L, DHX9, IRS1, SRRT, THRAP3, L3HYPDH, FBXL4, INPP5B, PCDHB15, CTDSP1, TEKT3, WASF3, NCAPD3, MOGAT2, FOXJ2, ZNF300, HECTD4, ZNF738,
DSCR10, ZNF197, CWC22, PPARG, PCM1, ASXL2, PAN2, SLAIN2, LOC100129616, RIPK3, ABCA10, LOC114224, HERC2P4, RBM25, VEGFD, PTEN, ZBTB14, PABIR1, MYH3, CHD9, KLRB1, CPAP, POLE, ALS2, RAB28,
PIP5KL1, SYNE1, IQSEC3P3, MYO5C, ZIK1, LOC283588, SF1, HPX, MGAT4A, GIT2, LOC649294, CSNK2A3, PRKRIP1, LATS1, ABCC5, ZNF445, NCOA6, CNOT6L, PRIM1, RNF166, VPS53, TAS2R5, MCMBP, SYF2, SLC16A9,
SEC14L1, CPLANE1, FBXO31, ZSWIM1, MYNN, USP48, ZC3H11A, IPO5P1, ZDHHC21, KHDC4, PCID2, HNRNPD, UBA2, PLXNB2, LRCH1, C14orf132, ZNF175, COXFA4L3, CENATAC, ZNF678, MRGPRF, ZNF143, TMEM39A, EZH2, TRIM4,
ZNF318, HDAC6, KLHDC4, HSD17B13, EXOG, CEP78, DCLRE1B, SNHG10, KCNK10, SECISBP2, TMEM185A, DHRS4L2, ZCWPW1, ZNF473, PROSER1, RBMXL1, FAM153B, TENT4B, CHD1, ZRSR2, TMEM161B, DGKD, RTL5, SMIM19, NCOA5,
MKNK2, ANKS3, ASB7, HMGXB4, MLLT10, TFAP2E, CLK3, ARF6, WAPL, TRIM3, KANSL2, LAGE3P1, ST7-OT3, AGAP4, ZFY, TMEM81, ZNF248, ABHD18, RLF, GNB3, BEGAIN, PM20D2, KIAA1586, BAZ2A, ZNF577,
SMC3, ARB2A, SRRM1, DEK, SOCS5, SNRNP200, RBM12B, SLC22A5, MTCL2, ALG6, MPZL3, SMC1A, LINS1, TMEM259, DCAF8L2, ZNF235, LOC100131471, STMND1, DCAF13P3, SLC25A43, PER2, SLIRP-OT1, LTBP3, ZNF514, CUL3,
TGM1, LOC100131510, LINC00526, GPBP1, CLIP1, CT45A3, USP21, SLC2A14, CALML4, FLYWCH1, CCDC18, LOC100289230, SPSB2, CEP295, FAM24B, EBF1, CNTLN, ZBED8L, FBXO4, SRRM2, AGO4, CDK13, LYSMD1, ZNF320, LIN7C,
SLTM, EZH1, LOC644006, PDE12, DIS3, STAG1, RRN3, ACSBG2, RALGAPA1, ULBP2, YTHDC1, SYT14, PCDHA11, CHD7, OR10K1, NUP153, SLC6A7, SENP6, CAPN14, KIN, USP3, NUAK2, QRICH2, PRC1, LIF,
FKBP14, PHIP, CRY1, ARMC8, FAM218A, NEMP1, BRWD3, PPFIA1, RBM4B, NELFA, SPIN3, PLGLB1, TFAMP1, NFYA, H3-5, THUMPD2, SAV1, RBP5, FAF2, ZNF527, TTC7B, ZNF417, ZNF212, MACF1, NVL,
AMER3, MYL4, AMMECR1L, ZNF121, LINC01089, THAP7-AS1, CTAG1B, MGC27382, ARSJ, PPHLN1, ZNF282, RPS3, TRMT44, ZNF430, LHFPL6, ZNF587, SLC25A44, RPL12, ANKK1, RAPGEF6, DDX20, XPO1, ZNF221, DCP2, IGSF9B,
NTM, ZNF79, PTPRB, BCLAF3, SON, IL16, NFIB, MCTP1, FGF5, CENPC, RPP14, PDK1, ZBTB49, VPS26A, FGF17, ANKZF1, SYCP3, LOC100133920, POLR2D, GOLGA4, PLK5, ERCC5, MEG3, SINHCAF, FMR1,
SYCP2L, AURKC, EP300, ZNF496, OSBPL2, NUP205, SRCIN1, SLC66A1, FARP2, NAE1, RUMY4, ORM1, PDE7A, STRC, PEX13, SLC2A12, TMEM109, ANKHD1, ANKRD36C, ERC1, TMEM253, AMBRA1, ZNF77, CCNL2, ZNF625,
BCL6, SNHG7, PCDHGA11, GAREM1, GTF2A1, TCEANC, JMJD1C, SUFU, COG2, RBM41, H2BW4P, ZNF266, HOOK1, AFG2B, KAT7, SRSF3, BAZ1B, ZNF813, PRRC1, ZNF671, ULK2, HDX, SMC6, SETX, CDK8,
PCBP3, RPL17, ILF3, LOC493754, MTPAP, ZSCAN26, ATXN2L, ZNF382, CD2AP, KMT2E, TRAPPC8, LOC730153, KMT5B, KRTCAP3, SPOP, COQ10B, LOC729409, TDRKH, CCNQP1, ALX3, KLHL3, PSMD6, RALGAPB, USP15, LYG1,
NISCH, INE1, HGC6.3, ZNF180, ZNF582, MICU2, PMS1, NBPF1, FGF14, WTAP, XYLB, DUS1L, PCGF6, ZNF618, CATSPERQ, HNRNPA1, ALPL, CDC25B, GARRE1, ALMS1, PGBD1, CLK4, CC2D1A, SPON2, ZNF786,
C2CD3, CUL4A, ELP1, RAX2, PDC, JARID2, ABHD13, PKLR, UNC79, MED23, ATP8B2, TBC1D3, TIAM1, SUMO4, ZNF562, SUMO2, BMS1P1, STAG2, SYCE2, TUBGCP3, SLC9A3-OT1, ZFC3H1, INTS6, ZNF283, ZNF26,
BCL2A1, ANAPC10, USP4, TRABD2B, TSC2, ZFYVE28, POMT1, ZNF442, ANKRD6, ZBTB34, APOO, PCMTD2, NSUN5P1, IBTK, SLC38A9, AKR7A2P1, ZNF605, SEPTIN9, ZNF136, NRM, RBBP4, PHACTR4, SOX4, ZNF638, LGR4,
ADAMDEC1, KCNJ3, MBD4, CBS, LY6G5B, ZC3H7A, SNIP1, PWWP2A, NREP, TMEM128, ZNF823, PTCH1, ZNF875, VPS13B, C2CD5, RNF111, ZNF230, ZBTB38, GOLGA8A, SETD5, ZNF57, DENND4C, ZNF880, DUSP11, ZNF200,
NBPF10, ST20, RFXAP, SLC25A38, EEF2K, PALB2, PRPF39, ZNF556, MAN1B1, CREB1, KLF3-AS1, ZNF840P, RERE, PER3, RBM27, HNRNPH3, TLE5, DGKE, CD40, MCM3AP, SCAF4, MSH6, KLHL9, TRIM68, UBE2J2,
RNF112, ZSCAN16, ITGB1BP2, AGAP11, ZNF600, SCAND3, MALT1, SARM1, ZNF281, ECHDC3, ZNF451, FRMD6, ARID4B, ZNF721, TPTE2P1, GUSB, PHF20, ZNF770, NCOA3, RPL27A, LOC100131289, MSL2, CARMIL3, RSF1, ELOA,
ZNF573, SUGT1P3, SNX25, ZUP1, ULK3, POLR3E, R3HCC1L, SEPTIN12, ZNF140, PDS5A, RBAK, KIF20B, B4GALT1, ZNF599, LINC00265, HAUS8, EIF1AX, LINC00623, ARHGAP29, RXFP4, KIF1B, UBA6, SNHG17, SLC25A34, MAP3K12,
LOC100128398, ZSCAN25, ATP11B, MFAP3, APAF1, ERCC3, ZNF224, PVR, LMNB2, TERF1, SBNO1, TRA2B, BTN2A2, SRPK1, LOC646127, ZBED8, POLG, ETV1, HSF4, NSMAF, RICTOR, FAM13A-AS1, U2AF1, ARL5A, NUFIP2,
HMGN2, HIPK1, SLC35A1, CPSF6, FLJ45513, KARS1, ZNF563, EED, RBL1, PIBF1, GCN1, KATNBL1, ZNF468, ATAD3B, GCNT1, RPL23AP32, YJU2, INPP5J, FAM135A, DEPDC1, CHAMP1, PARP16, LURAP1L, TXNDC11, MXD4,
FOXN3, BEND3, TAF5, TRMT11, GK5, WSCD2, TNRC6A, PRORSD1P, ZNF182, SRSF6, SLC24A5, MKS1, CTBP2P5, PSD3, PUS7L, ELL3, EPC2, UTP14C, H3-3B, WHAMM, SLC25A41, MAP3K21, THOC2, ZNF112, LRRC37A3,
MUM1, GGNBP2, CPEB4, PARP2, ZNF384, ZNF429, GIPC3, RNF146, MAP3K4, HAUS1, TMEM63C, BRAT1, LINC00473, ELK3, PLA2R1, GALNT7, GUCA2B, MCM8, CEP68, KAT6A, NFIA, SALL2, NTF3, ADAM9, BCL2L15,
RSAD1, MYEF2, ESCO1, H4C3, LPCAT3, F2, ZNF518A, NUP160, LOC554206, PCDHGB4, FIMP1, ZRANB1, SAAL1, TRMT1L, MAB21L1, PDZK1, L2HGDH, AQR, MIR4453HG, LSM14A, PCBP4, APPL1, NAA15, ZNF585A, ITPKC,
XPNPEP1, SENP7, ARRDC3, ZCCHC2, RPL9, GNRHR2, PCCA, SEMA4C, TRIM9, LOC441124, MACROH2A2, RBM7, MIR124-1HG, L1TD1, ZNF559, LOC100240734, HYCC2, SPATA20, DOP1B, WDR11, SULT1A2, RALGPS1, ANKMY1, SEC24A, BOD1L1,
DPH6, GKAP1, TRIM72, SLC2A3P1, FANCC, RFWD3, PI4KB, SSTR2, CRYZL1, H4C5, NXF1, OBI1, ZNF484, NPIPA5, NKAPD1, GTPBP2, RBCK1, AGO3, KMT2B, MSMP, ZSCAN9, NPFF, CATSPER2P1, SKIC3, ELMO2,
PODNL1, MUS81, DDX27, SF3B3, FAM156A, TIGD2, INPP5E, EPC1, MAD2L2, H3C13, CIART, POFUT3, PECR, FBXO5, DNASE1L2, PPIP5K1, METTL14, LINC01341, CCDC85C, C11orf58, RNF115, GID8, SIMC1, ZNF670, LAMA5,
LOC100129138, LOC100132147, ZNF862, SPG7, IGLL3P, AFF4, NR2C1, SPEM2, USP6, MTO1, TRPM7, H3C11, LOC338620, COX10, LRRC37A16P, TAF2, KDM7A, USP42, RNF183, CNNM4, E2F4, RPS21, NUP210, TRIM32, VHRT,
BRME1, SCUBE2, RAD23B, ZNF280D, PLK1, ANKRD36BP2, RABGGTB, LINC00615, KHDRBS1, SMARCD2, ZNF491, CAPN7, IFFO2, INSR, SFMBT1, BICDL1, PCIF1, PHF5A, RASSF7, LAMB1, MGAT2, NAA40, PRIM2, KAT8, SUGP1,
MYT1, ZNF740, MGC16142, AKAP8L, PSIP1, HDAC10, TRIM7, RPL34, ELL, GRPEL2, POGZ, CYP26B1, EMSY, REV3L, CNEP1R1, RASSF1, PMS2, NUP42, ACD, ADAM22, CD209, CTBP1, RBM39, BAG5, HNRNPDL,
BAK1, LINC01000, ANKAR, GSDMB, RIOK2, ISG20L2, TXNRD2, ZMYM1, PARD6B, ARHGEF39, FCHO2, ZMYM5, ZNF845, LOC646870, ENTR1, VIRMA, DIS3L2, SLC9D1, ZBTB46, MAK16, CLCN2, ENO2, RECQL4, RSRC2, TRIM39,
PCDHA1, CELF1, POM121L9P, CUX1, LINC01560, BUB1B, CNKSR1, NSUN5, ZIC5, LOC389831, ZFP91, DROSHA, NUP54, LRRC75B, ZBTB39, MAGOH, LAMC2, OSER1, MSH2, NBPF8, SLC35F4, DHX29, DPY19L1P1, ZNF776, CDH18,
USPL1, NHLRC2, RPRD1B, ZNF90, ANP32E, SMAD4, S100A7, C2orf92, LEAP2, MED13L, NPEPL1, ZNF799, PLAG1, ATF7, SMPD4, ZFP30, RWDD4, TRIM62, ZNF44, ZNF595, MCU, CTBP2P4, GABPB1-IT1, TRIM50, ZNF441,
MST1P2, EPS8L2, PAPOLB, NT5DC2, FAM184A, CDK9, TAS2R20, PKNOX1, ZCCHC14, ZNF124, EEF1AKMT2, POLG2, LOC643201, HNRNPA0, CRB1, ZNF660, NPM1, HNRNPA3P1, ZNF345, IFNE, RBMX2, DDX50, ZFX, ALAS1, UBXN7,
PKN2, USP49, RPGR, AEBP2, ZNF133, CICP26, ABCD2, DENND2B, ATXN7, FANCA, FAM53C, CARMIL1, RASA2, ZNF354B, ZNF91, IL37, UNC80, SUZ12, RNF215, PCBP1-AS1, SYT4, DCLRE1C, PUS3, ASNSD1, SNRNP48,
RPL13AP3, CCDC89, SLC37A3, SRGAP3, SEPHS1, NBPF3, TSTD2, NUP133, GLCE, INTS6L, THAP6, LRFN4, NRIP1, FAM153A, FIGNL1, FAM106A, ZNF490, SYCP2, PIGL, SLC71A3P, DUSP12, SRGAP2, SKI, MCPH1, NAB2,
ZNF502, TOB2, RAF1, PTCHD1, ESM1, ORM2, BTG1, SASS6, SCLT1, DCUN1D2, LRRC37A17P, ZNF644, RRP15, EXPH5, CEP57, EXOC4, ZNF692, TOPORS, ILDR1, USP1, CEACAM7, ZNF564, GCK, SMYD4, CLK2,
HAUS5, CCDC144NL, MATCAP1, RBM5, RAD21, SNHG28, SULT1A4, USP37, TPCN1, STAT2, ZNF654, SF3A1, ZNF583, GPR137C, TLX3, PPP6R3, LENG8, COQ3, SEC24B, MTBP, TPRKB, TRANK1, HEXIM2, SUPV3L1, SERBP1,
CHDH, PLCL2, ELP4, CKMT1A, PPFIA4, TRIB3, DDX19B, RALGDS, CICP22, SSH3, TIMM21, STK38, GIN1, ZNF519, GLCCI1, ATRX, TCERG1, INTS10, CTBS, DEPDC5, COG6, ANAPC16, BCCIP, ZNF416, ZNF141,
SPESP1, ZFAND2B, PCDHA5, ICA1L, PARGP1, ZCCHC8, RPS6KB2, SLC26A10P, EIF2S3, LCMT2, ZNF616, C20orf204, GON4L, FHIP1A, DACT1, ERGIC1, LOC100288315, MICAL3, PRMT7, SPDL1, DCAF15, ATRIP, BCLAF1, VPS54, NSUN2,
KRIT1, RELN, CSK, LRBA, CYB5R4, RNF34, LAS1L, SLC19A2, EDEM3, RMP64, MADD, EEF1AKMT3, WDCP, PRPF3, UPF3B, TTLL1, MRPS5, MTERF1, XPO4, SCN2A, FAM193A, B3GALNT2, SF3B1, ZBTB10, USP33,
ZNF700, IFITM10, LOC100287497, TMED4, CCNJ, MCM6, POU5F1, ZNF791, CNBP, RPL14, WDR59, IGSF21, TEAD4, ASMT, KIF2C, CDC42SE1, ARMCX4, RPL18, ZSCAN20, HARS2, RAG1, CHRNA10, SLC2A11, EEF1A1P24, NPIPB4,
MMP21, POGLUT2, CLEC4M, CASP2, CIDEB, TAS2R4, DHRS12, GGA1, ZBTB8A, CPN2, ZBTB44, POU5F2, NEMF, SMAD1, ADAM19, CDC7, INO80D, XRRA1, SREK1IP1, OSGEPL1, FASTK, COX19, MDC1, RCOR3, CBLB,
ABCC8, GAPVD1, ZNF154, PIM1, SPINK6, MST1, GTF3C4, RAD54L, ZNF398, ZFP37, SFI1, LOC100129104, TMEM229B, PANK2, PRO2012, ZNF749, CHKB

Set: VIIIA, left, lateral hemisphere
